GO term: leukotriene receptor binding
Species: Rattus norvegicus
Database: Gene Ontology annotations
Description: Binding to a leukotriene receptor.
Identifier: GO:0031774
Parent terms: is a G protein-coupled receptor binding
Aspect: molecular function
Evidence codes: IPI physical interaction

Genes annotated directly (1):
- Fcgr1a (Fc gamma receptor 1A): enables, IPI with Ltb4r PMID:19657115
